# abnormal olfactory bulb outer nerve layer morphology

Organism: Mus musculus
Source: Mouse Genome Informatics, Mammalian Phenotype annotations of single-gene genotypes

any structural anomaly of the outermost layer of the olfactory bulb; consists primarily of olfactory afferent axons and ensheathing glia

Genes whose perturbation gives this phenotype (2):
- Rora (RAR-related orphan receptor alpha): Rora<sg>/Rora<sg> PMID:10321020
- Nmnat2 (nicotinamide nucleotide adenylyltransferase 2): Nmnat2<Gt(EUCE0262a08)Hmgu>/Nmnat2<Gt(EUCE0262a08)Hmgu> PMID:23946398

Identifier: MP:0010057
Synonyms: abnormal olfactory bulb ONL morphology
Parent terms: is a abnormal olfactory bulb layer morphology
